Organism: Rattus norvegicus
Source: miEAA, miRBase Seed family mature

microRNAs (1):
- rno-miR-3085

microRNA set: CUGGCUG
